Organism: Homo sapiens
Source: Harmonizome dataset ENCODE Transcription Factor Targets (part 1 of 4)
Set type: transcription factor
Association: target gene-transcription factor associations by binding of transcription factor near transcription start site of gene
Measurement: transcription factor DNA-binding by ChIP-seq

Genes (10894):
A3GALT2, A4GALT, AAAS, AACS, AADAT, AAGAB, AAK1, AAMDC, AAMP, AANAT, AAR2, AARS1, AARS2, AARSD1, AASDH, AATF, ABCA1, ABCA11P, ABCA15P, ABCA17P, ABCA2, ABCA3, ABCA5, ABCA6, ABCA7,
ABCA8, ABCB1, ABCB10, ABCB4, ABCB6, ABCB8, ABCB9, ABCC10, ABCC2, ABCC3, ABCC4, ABCC5, ABCC6, ABCD1, ABCD3, ABCD4, ABCE1, ABCF1, ABCF2, ABCF3, ABCG1, ABCG2, ABCG4, ABHD10, ABHD11,
ABHD12, ABHD13, ABHD14A, ABHD14A-ACY1, ABHD14B, ABHD15, ABHD16A, ABHD17A, ABHD17B, ABHD17C, ABHD18, ABHD2, ABHD3, ABHD5, ABHD6, ABHD8, ABI1, ABI2, ABI3, ABITRAM, ABL1, ABL2, ABLIM2, ABO, ABR,
ABRA, ABRACL, ABRAXAS1, ABRAXAS2, ABT1, ABTB1, ABTB3, ACAA1, ACACA, ACAD10, ACAD11, ACAD8, ACAD9, ACADL, ACADM, ACADS, ACADSB, ACADVL, ACAP2, ACAP3, ACAT1, ACAT2, ACBD3, ACBD4, ACBD5,
ACBD6, ACCS, ACD, ACER2, ACER3, ACHE, ACIN1, ACKR1, ACKR2, ACKR3, ACLY, ACO1, ACO2, ACOD1, ACOT13, ACOT2, ACOT7, ACOT8, ACOT9, ACOX1, ACOX3, ACP1, ACP2, ACP5, ACP6,
ACSF2, ACSF3, ACSL1, ACSL3, ACSL4, ACSL5, ACSS1, ACSS2, ACTA2, ACTB, ACTC1, ACTG1, ACTL10, ACTL6A, ACTL6B, ACTMAP, ACTN1, ACTN2, ACTN3, ACTN4, ACTR10, ACTR1A, ACTR1B, ACTR2, ACTR3,
ACTR3B, ACTR3C, ACTR5, ACTR6, ACTR8, ACTRT3, ACVR1, ACVR1B, ACVR2A, ACVR2B, ACY1, ACYP1, ACYP2, ADA, ADAM10, ADAM15, ADAM17, ADAM22, ADAM30, ADAM8, ADAM9, ADAMTS10, ADAMTS13, ADAMTS14, ADAMTS3,
ADAMTS6, ADAMTS7, ADAMTSL4, ADAMTSL5, ADAP1, ADAR, ADARB1, ADAT1, ADAT2, ADAT3, ADCK1, ADCK2, ADCK5, ADCY10, ADCY6, ADD1, ADGB, ADGRB3, ADGRE1, ADGRE2, ADGRE5, ADGRF3, ADGRG1, ADGRL1, ADGRL2,
ADH5, ADHFE1, ADI1, ADIPOR1, ADIPOR2, ADISSP, ADK, ADM, ADM2, ADNP, ADNP2, ADO, ADPGK, ADPRH, ADPRM, ADPRS, ADRA1D, ADRA2B, ADRM1, ADSL, ADSS1, ADSS2, ADTRP, AEBP2, AEN,
AFAP1, AFAP1-AS1, AFDN, AFDN-DT, AFF1, AFF3, AFF4, AFG1L, AFG2A, AFG2B, AFG3L1P, AFG3L2, AFMID, AFP, AFTPH, AGA, AGAP1, AGAP3, AGBL2, AGBL3, AGBL5, AGFG1, AGFG2, AGGF1, AGK,
AGL, AGMO, AGO1, AGO2, AGO3, AGO4, AGPAT2, AGPAT3, AGPAT4, AGPAT5, AGPS, AGRN, AGTPBP1, AGTRAP, AHCTF1, AHCY, AHCYL1, AHCYL2, AHDC1, AHI1, AHI1-DT, AHNAK, AHNAK2, AHR, AHSA1,
AHSA2P, AICDA, AIDA, AIF1, AIF1L, AIFM1, AIFM2, AIFM3, AIG1, AIM2, AIMP1, AIMP2, AIP, AIPL1, AIRIM, AIRN, AJM1, AJUBA, AK1, AK3, AK4, AK5, AK8, AK9, AKAIN1,
AKAP1, AKAP10, AKAP11, AKAP13, AKAP17A, AKAP19, AKAP8, AKAP8L, AKAP9, AKIP1, AKIRIN1, AKIRIN2, AKNA, AKR1A1, AKR1B1, AKR1B10, AKR1E2, AKR7A2, AKT1, AKT1S1, AKT2, ALAD, ALCAM, ALDH16A1, ALDH18A1,
ALDH1A1, ALDH1A2, ALDH1B1, ALDH2, ALDH3A1, ALDH3A2, ALDH3B1, ALDH4A1, ALDH5A1, ALDH6A1, ALDH7A1, ALDH9A1, ALDOA, ALDOC, ALG1, ALG10, ALG10B, ALG11, ALG12, ALG13, ALG14, ALG2, ALG3, ALG5, ALG6,
ALG8, ALG9, ALKBH1, ALKBH2, ALKBH3, ALKBH4, ALKBH5, ALKBH6, ALKBH8, ALMS1, ALOX5, ALOXE3, ALPK2, ALPL, ALS2, ALYREF, AMACR, AMD1, AMD1P2, AMDHD1, AMDHD2, AMER1, AMFR, AMIGO1, AMIGO2,
AMIGO3, AMMECR1L, AMN1, AMOTL1, AMOTL2, AMPD2, AMZ2, AMZ2P1, ANAPC1, ANAPC10, ANAPC11, ANAPC13, ANAPC15, ANAPC16, ANAPC2, ANAPC4, ANAPC5, ANAPC7, ANG, ANGEL1, ANGEL2, ANGPT1, ANGPTL4, ANGPTL5, ANGPTL6,
ANK1, ANK2, ANK3, ANKAR, ANKEF1, ANKFY1, ANKH, ANKHD1, ANKHD1-EIF4EBP3, ANKIB1, ANKK1, ANKLE1, ANKLE2, ANKMY2, ANKRA2, ANKRD1, ANKRD10, ANKRD11, ANKRD12, ANKRD13A, ANKRD13B, ANKRD13C, ANKRD13C-DT, ANKRD13D, ANKRD16,
ANKRD17, ANKRD18A, ANKRD18B, ANKRD18DP, ANKRD20A11P, ANKRD20A4P, ANKRD24, ANKRD27, ANKRD28, ANKRD30BL, ANKRD31, ANKRD33B, ANKRD34C, ANKRD35, ANKRD36, ANKRD37, ANKRD39, ANKRD40, ANKRD42, ANKRD44, ANKRD46, ANKRD50, ANKRD52, ANKRD54, ANKRD55,
ANKRD61, ANKS1A, ANKS3, ANKS6, ANKUB1, ANKZF1, ANLN, ANO10, ANO6, ANO8, ANP32A, ANP32B, ANP32E, ANPEP, ANTKMT, ANTXR1, ANTXR2, ANXA11, ANXA2, ANXA2R, ANXA4, ANXA5, ANXA6, ANXA7, ANXA8,
AOPEP, AOX1, AP1AR, AP1B1, AP1G1, AP1G2, AP1M1, AP1S1, AP1S2, AP1S3, AP2A1, AP2A2, AP2B1, AP2M1, AP2S1, AP3B1, AP3B2, AP3D1, AP3M1, AP3M2, AP3S1, AP3S2, AP4B1, AP4E1, AP4M1,
AP4S1, AP5B1, AP5M1, AP5S1, AP5Z1, APAF1, APBA1, APBA3, APBB1IP, APBB2, APBB3, APC, APCS, APEH, APEX1, APEX2, APH1A, APH1B, API5, APIP, APLF, APLP1, APLP2, APMAP, APOBEC1,
APOBEC3B, APOBEC3C, APOBR, APOE, APOL2, APOLD1, APOM, APOO, APOOL, APP, APPBP2, APPL1, APPL2, APRT, APTX, AQP3, AQP4, AQP9, AQR, ARAF, ARAP1, ARAP3, ARB2A, ARCN1, AREL1,
ARF1, ARF3, ARF4, ARF5, ARF6, ARFGAP1, ARFGAP2, ARFGAP3, ARFGEF1, ARFGEF2, ARFIP1, ARFIP2, ARFRP1, ARHGAP1, ARHGAP11A, ARHGAP11B, ARHGAP12, ARHGAP15, ARHGAP17, ARHGAP18, ARHGAP19, ARHGAP19-SLIT1, ARHGAP21, ARHGAP22, ARHGAP24,
ARHGAP25, ARHGAP26, ARHGAP27, ARHGAP29, ARHGAP30, ARHGAP33, ARHGAP35, ARHGAP4, ARHGAP44, ARHGAP45, ARHGAP5, ARHGAP5-AS1, ARHGDIA, ARHGDIB, ARHGEF1, ARHGEF11, ARHGEF12, ARHGEF16, ARHGEF17, ARHGEF18, ARHGEF2, ARHGEF25, ARHGEF39, ARHGEF4, ARHGEF40,
ARHGEF6, ARID1A, ARID1B, ARID2, ARID3A, ARID3B, ARID4A, ARID4B, ARID5A, ARID5B, ARIH1, ARIH2, ARIH2OS, ARK2N, ARL1, ARL11, ARL14EP, ARL15, ARL16, ARL2, ARL2-SNX15, ARL2BP, ARL3, ARL4A, ARL4C,
ARL4D, ARL5A, ARL5B, ARL5C, ARL6, ARL6IP1, ARL6IP4, ARL6IP5, ARL6IP6, ARL8A, ARL8B, ARMC1, ARMC10, ARMC2, ARMC5, ARMC6, ARMC7, ARMC8, ARMC9, ARMCX3, ARMCX5, ARMCX5-GPRASP2, ARMCX6, ARMH1, ARMH3,
ARNT, ARPC1A, ARPC1B, ARPC2, ARPC3, ARPC4, ARPC4-TTLL3, ARPC5, ARPC5L, ARPP19, ARRB1, ARRB2, ARRDC1, ARRDC1-AS1, ARRDC2, ARRDC3, ARRDC4, ARSD, ARSG, ARSK, ART3, ART4, ART5, ARTN, ARV1,
ARVCF, AS3MT, ASAH1, ASAH2B, ASAP1, ASAP2, ASAP3, ASB1, ASB13, ASB16-AS1, ASB3, ASB6, ASB7, ASB8, ASB9, ASCC1, ASCC2, ASCC3, ASCL2, ASCL3, ASF1A, ASF1B, ASH1L, ASH2L, ASIC4,
ASL, ASNS, ASNSD1, ASPA, ASPH, ASPHD1, ASPM, ASPNAT, ASPSCR1, ASTE1, ASTL, ASXL1, ASXL2, ATAD1, ATAD2, ATAD2B, ATAD3A, ATAD3B, ATAD5, ATAT1, ATE1, ATF1, ATF2, ATF3, ATF4,
ATF5, ATF6, ATF6B, ATF7, ATF7IP, ATF7IP2, ATG10, ATG101, ATG12, ATG13, ATG14, ATG16L1, ATG16L2, ATG2A, ATG2B, ATG3, ATG4A, ATG4B, ATG4C, ATG4D, ATG5, ATG7, ATG9A, ATIC, ATL2,
ATL3, ATM, ATMIN, ATN1, ATOH8, ATOSA, ATOSB, ATOX1, ATP10D, ATP11A, ATP11B, ATP13A1, ATP13A2, ATP13A3, ATP1A1, ATP1A1-AS1, ATP1B2, ATP1B3, ATP2A1, ATP2A2, ATP2A3, ATP2B1, ATP2B4, ATP2C1, ATP5F1A,
ATP5F1B, ATP5F1C, ATP5F1D, ATP5F1E, ATP5IF1, ATP5MC1, ATP5MC2, ATP5MC3, ATP5ME, ATP5MF, ATP5MF-PTCD1, ATP5MG, ATP5MJ, ATP5PB, ATP5PD, ATP5PF, ATP5PO, ATP6AP1, ATP6AP2, ATP6V0A1, ATP6V0A2, ATP6V0B, ATP6V0C, ATP6V0D1, ATP6V0E1,
ATP6V0E2, ATP6V1A, ATP6V1B2, ATP6V1C1, ATP6V1D, ATP6V1E1, ATP6V1F, ATP6V1G1, ATP6V1G2, ATP6V1H, ATP7A, ATP7B, ATP8A1, ATP8B2, ATP8B3, ATP8B4, ATP9B, ATPAF2, ATPSCKMT, ATR, ATRAID, ATRIP, ATRN, ATRNL1, ATRX,
ATXN1, ATXN10, ATXN1L, ATXN2, ATXN2L, ATXN3, ATXN7, ATXN7L1, ATXN7L2, ATXN7L3, ATXN7L3B, AUH, AUNIP, AUP1, AURKA, AURKAIP1, AURKB, AVEN, AVL9, AVPI1, AVPR1B, AXDND1, AXIN1, AXIN2, AXL,
AZI2, AZIN1, B2M, B3GALNT2, B3GALT4, B3GALT6, B3GAT3, B3GLCT, B3GNT1, B3GNT2, B3GNT3, B3GNT4, B3GNT5, B3GNT9, B4GALNT1, B4GALNT2, B4GALNT4, B4GALT1, B4GALT2, B4GALT3, B4GALT4, B4GALT5, B4GALT7, B9D1, B9D2,
BABAM1, BABAM2, BACC1, BACE1, BACH1, BACH2, BAD, BAG1, BAG2, BAG3, BAG4, BAG5, BAG6, BAGE, BAGE2, BAGE3, BAGE4, BAGE5, BAHCC1, BAHD1, BAIAP2, BAIAP2L1, BAIAP3, BAK1, BAMBI,
BANF1, BANP, BAP1, BARD1, BARHL1, BATF, BATF2, BATF3, BAX, BAZ1A, BAZ1B, BAZ2A, BAZ2B, BBC3, BBIP1, BBLN, BBOF1, BBS1, BBS10, BBS12, BBS2, BBS4, BBS5, BBS7, BBS9,
BCAM, BCAP29, BCAP31, BCAR3, BCAS2, BCAS3, BCAS4, BCAT1, BCAT2, BCCIP, BCDIN3D, BCKDHA, BCKDHB, BCKDK, BCL10, BCL11A, BCL2, BCL2A1, BCL2L1, BCL2L11, BCL2L12, BCL2L13, BCL2L15, BCL2L2, BCL2L2-PABPN1,
BCL3, BCL6, BCL6B, BCL7A, BCL7B, BCL7C, BCL9, BCL9L, BCLAF1, BCO2, BCOR, BCR, BCRP2, BCS1L, BDH2, BDKRB1, BDNF-AS, BDP1, BECN1, BEND3, BEND6, BET1, BET1L, BEX4, BFAR,
BFSP1, BHLHA15, BHLHE23, BHLHE40, BHLHE41, BICC1, BICD1, BICD2, BICDL1, BICDL3P, BICRA, BICRAL, BID, BIN2, BIN3, BIRC2, BIRC3, BIRC5, BIRC6, BIVM, BKGD, BLCAP, BLK, BLM, BLMH,
BLNK, BLOC1S1, BLOC1S1-RDH5, BLOC1S2, BLOC1S3, BLOC1S4, BLOC1S5, BLOC1S5-TXNDC5, BLOC1S6, BLTP1, BLTP2, BLVRA, BLVRB, BLZF1, BMF, BMI1, BMP1, BMP2K, BMP8A, BMP8B, BMPR1A, BMPR2, BMS1, BMS1P4, BNIP1,
BNIP2, BNIP3, BNIP3L, BOD1, BOD1L1, BOLA1, BOLA2, BOLA3, BOLA3-DT, BOP1, BORA, BORCS5, BORCS6, BORCS7, BORCS7-ASMT, BORCS8, BORCS8-MEF2B, BPGM, BPHL, BPI, BPNT1, BPNT2, BPTF, BRAF, BRAP,
BRAT1, BRCA1, BRCA2, BRCC3, BRD10, BRD2, BRD3, BRD3OS, BRD4, BRD7, BRD8, BRD9, BRF2, BRICD5, BRIP1, BRIX1, BRK1, BRME1, BRMS1, BRMS1L, BROX, BRPF1, BRPF3, BRSK2, BRWD1,
BRWD1-AS1, BRWD3, BSCL2, BSDC1, BSG, BSN, BSN-DT, BSND, BSPRY, BST1, BST2, BTAF1, BTBD1, BTBD10, BTBD19, BTBD2, BTBD8, BTBD9, BTD, BTF3, BTF3L4, BTG1, BTG2, BTG3, BTK,
BTLA, BTN2A2, BTNL10P, BTNL2, BTRC, BUB1, BUB1B, BUB3, BUD13, BUD31, BYSL, BZW1, BZW2, C10orf71, C10orf88, C10orf95, C11orf21, C11orf24, C11ORF48, C11orf58, C11orf65, C11orf68, C11orf71, C11orf91, C12orf43,
C12orf57, C12orf60, C14orf119, C14orf39, C15orf40, C15orf61, C15orf62, C16orf46, C16orf54, C16orf86, C16orf95, C17orf100, C17orf58, C17orf75, C18ORF21, C18orf32, C19orf12, C19orf25, C19orf33, C19orf38, C19orf44, C19orf47, C19orf48P, C19orf53, C19orf73,
C19orf81, C1D, C1GALT1, C1GALT1C1, C1orf122, C1orf159, C1orf162, C1orf174, C1orf198, C1orf21, C1orf216, C1orf220, C1orf35, C1orf50, C1orf52, C1orf53, C1orf54, C1orf56, C1orf74, C1QB, C1QBP, C1QTNF6, C1RL, C1RL-AS1, C20orf144,
C20orf96, C21orf58, C21orf91, C22orf23, C22orf39, C22orf46P, C2CD2, C2CD2L, C2CD3, C2CD5, C2orf42, C2orf68, C2orf69, C2orf76, C3AR1, C3orf18, C3orf38, C3orf52, C3orf70, C3orf80, C4orf33, C4orf36, C4orf46, C5orf15, C5orf22,
C5orf24, C5orf34, C5orf52, C5orf58, C5orf63, C6orf120, C6orf136, C6orf141, C6orf47, C6orf52, C6orf62, C6orf89, C7, C7orf25, C8G, C8orf33, C8orf44, C8orf44-SGK3, C8orf58, C8orf76, C8orf82, C9orf163, C9orf40, C9orf43, C9orf72,
C9orf78, C9orf85, CA11, CA12, CA5BP1, CA8, CAAP1, CAB39, CAB39L, CABCOCO1, CABIN1, CABLES1, CABLES2, CABP1, CABYR, CACFD1, CACNA1B, CACNA1F, CACNA1S, CACNB1, CACNB3, CACNB4, CACNG3, CACNG8, CACTIN,
CACTIN-AS1, CACUL1, CACYBP, CAD, CADM4, CAGE1, CAHM, CALB1, CALB2, CALCOCO1, CALCOCO2, CALHM1, CALHM5, CALM1, CALM2, CALM3, CALML3, CALR, CALR3, CALU, CAMK1D, CAMK2A, CAMK2D, CAMK2G, CAMK2N1,
CAMK2N2, CAMKK1, CAMKK2, CAMKMT, CAMKV, CAMLG, CAMSAP1, CAMSAP2, CAMTA1, CAMTA2, CAND1, CAND2, CANT1, CANX, CAP1, CAPG, CAPN1, CAPN10, CAPN12, CAPN15, CAPN2, CAPN5, CAPN7, CAPNS1, CAPRIN1,
CAPRIN2, CAPS2, CAPZA1, CAPZA2, CAPZB, CARD10, CARD11, CARD19, CARD8, CARD8-AS1, CARD9, CARF, CARHSP1, CARINH, CARMIL1, CARMIL2, CARMIL3, CARNMT1, CARS1, CARS2, CASC2, CASC3, CASD1, CASK, CASKIN2,
CASP1, CASP2, CASP3, CASP4, CASP6, CASP7, CASP8, CASP8AP2, CASP9, CASS4, CAST, CASTOR1, CASTOR2, CASTOR3P, CASZ1, CAT, CATSPER2, CATSPER2P1, CATSPERD, CATSPERE, CATSPERG, CATSPERZ, CAV1, CAV2, CAVIN1,
CBARP, CBFA2T2, CBFA2T3, CBFB, CBL, CBLB, CBLL1, CBLN3, CBR3, CBR4, CBS, CBX1, CBX2, CBX3, CBX3P2, CBX4, CBX5, CBX6, CBX7, CBX8, CBY1, CC2D1A, CC2D1B, CC2D2B, CCAR1,
CCAR2, CCDC102A, CCDC102B, CCDC106, CCDC107, CCDC112, CCDC116, CCDC117, CCDC12, CCDC121, CCDC122, CCDC124, CCDC126, CCDC127, CCDC134, CCDC136, CCDC137, CCDC138, CCDC14, CCDC141, CCDC142, CCDC146, CCDC148, CCDC15, CCDC150,
CCDC157, CCDC163, CCDC167, CCDC169, CCDC169-SOHLH2, CCDC17, CCDC172, CCDC174, CCDC18, CCDC180, CCDC186, CCDC191, CCDC22, CCDC24, CCDC25, CCDC28A, CCDC28B, CCDC32, CCDC34, CCDC38, CCDC40, CCDC43, CCDC47, CCDC50, CCDC51,
CCDC57, CCDC59, CCDC6, CCDC61, CCDC63, CCDC66, CCDC7, CCDC71, CCDC71L, CCDC77, CCDC78, CCDC8, CCDC80, CCDC82, CCDC83, CCDC85B, CCDC86, CCDC87, CCDC88A, CCDC88B, CCDC88C, CCDC9, CCDC90B, CCDC91, CCDC92,
CCDC93, CCDC97, CCDC9B, CCHCR1, CCL17, CCL2, CCL22, CCL3, CCL4, CCM2, CCN1, CCN2, CCNA2, CCNB1, CCNB2, CCNC, CCND1, CCND2, CCND3, CCNDBP1, CCNE1, CCNE2, CCNF, CCNG1, CCNG2,
CCNH, CCNI, CCNJ, CCNK, CCNL1, CCNL2, CCNO, CCNT1, CCNT2, CCNYL1, CCP110, CCPG1, CCR1, CCR10, CCR3, CCR4, CCR6, CCR7, CCR9, CCRL2, CCS, CCSAP, CCSER2, CCT2, CCT3,
CCT4, CCT5, CCT6A, CCT6A2P, CCT6A3P, CCT6B, CCT7, CCT8, CCZ1, CCZ1B, CD109, CD151, CD164, CD180, CD2, CD22, CD226, CD24, CD27, CD274, CD276, CD28, CD2AP, CD2BP2, CD300A,
CD300LD, CD300LF, CD320, CD37, CD3D, CD3G, CD40, CD44, CD46, CD47, CD48, CD5, CD52, CD53, CD55, CD58, CD59, CD63, CD68, CD69, CD70, CD72, CD74, CD79A, CD79B,
CD80, CD81, CD82, CD83, CD86, CD96, CD99L2, CDADC1, CDAN1, CDC123, CDC14A, CDC14B, CDC16, CDC20, CDC23, CDC25A, CDC25B, CDC26, CDC27, CDC34, CDC37, CDC37L1, CDC40, CDC42, CDC42BPA,
CDC42BPG, CDC42EP1, CDC42EP2, CDC42EP3, CDC42EP4, CDC42EP5, CDC42SE1, CDC42SE2, CDC45, CDC50A, CDC50B, CDC5L, CDC6, CDC7, CDC73, CDCA2, CDCA3, CDCA4, CDCA5, CDCA7, CDCA7L, CDCA8, CDH12, CDH17, CDH23,
CDH24, CDHR2, CDHR3, CDHR5, CDIN1, CDIP1, CDIPT, CDK1, CDK10, CDK11A, CDK11B, CDK12, CDK13, CDK16, CDK17, CDK19, CDK2, CDK20, CDK2AP1, CDK2AP2, CDK4, CDK5, CDK5R1, CDK5RAP1, CDK5RAP2,
CDK5RAP3, CDK6, CDK7, CDK8, CDK9, CDKAL1, CDKL1, CDKL2, CDKL3, CDKL4, CDKL5, CDKN1A, CDKN1B, CDKN1C, CDKN2AIP, CDKN2C, CDKN2D, CDKN3, CDNF, CDR2, CDR2L, CDS2, CDT1, CDV3, CEBPA,
CEBPB, CEBPD, CEBPG, CEBPZ, CECR2, CELA1, CELF1, CELF3, CELF6, CELSR2, CELSR3, CEMIP2, CEMP1, CEND1, CENPA, CENPB, CENPBD1P, CENPC, CENPE, CENPF, CENPH, CENPK, CENPL, CENPN, CENPO,
CENPP, CENPQ, CENPS, CENPS-CORT, CENPT, CENPU, CENPV, CENPW, CEP104, CEP120, CEP126, CEP131, CEP135, CEP152, CEP162, CEP164, CEP170, CEP170B, CEP19, CEP192, CEP20, CEP250, CEP290, CEP295, CEP295NL,
CEP350, CEP41, CEP43, CEP44, CEP55, CEP57, CEP57L1, CEP63, CEP68, CEP70, CEP72, CEP76, CEP78, CEP83, CEP85L, CEP89, CEP95, CEP97, CEPT1, CERCAM, CERS2, CERS5, CERS6, CERT1, CES2,
CETN1, CETN2, CETN3, CETN4P, CFAP119, CFAP184, CFAP20, CFAP206, CFAP210, CFAP221, CFAP263, CFAP276, CFAP298, CFAP299, CFAP36, CFAP410, CFAP418, CFAP45, CFAP46, CFAP52, CFAP53, CFAP57, CFAP58, CFAP61, CFAP68,
CFAP69, CFAP95, CFAP97, CFAP97D1, CFC1, CFD, CFDP1, CFI, CFL1, CFL1P1, CFL2, CFLAR, CFP, CGB1, CGB7, CGGBP1, CGRRF1, CHAC1, CHAC2, CHAF1A, CHAF1B, CHAMP1, CHCHD1, CHCHD10, CHCHD2,
CHCHD3, CHCHD4, CHCHD5, CHCHD6, CHCHD7, CHD1, CHD1L, CHD2, CHD3, CHD4, CHD6, CHD7, CHD8, CHD9, CHEK1, CHEK2, CHERP, CHFR, CHGB, CHIC2, CHID1, CHIT1, CHKA, CHKB, CHKB-CPT1B,
CHLSN, CHM, CHMP1A, CHMP1B, CHMP2A, CHMP2B, CHMP3, CHMP4A, CHMP4B, CHMP4C, CHMP5, CHMP6, CHMP7, CHORDC1, CHP1, CHPF, CHPF2, CHPT1, CHRAC1, CHRDL1, CHRNB2, CHST11, CHST12, CHST15, CHST2,
CHST3, CHSY1, CHTF18, CHTF8, CHTOP, CHUK, CHURC1, CHURC1-FNTB, CIAO1, CIAO2A, CIAO2B, CIAO3, CIAPIN1, CIB1, CIB2, CIBAR2, CIC, CIDECP1, CILK1, CIMAP1C, CIMIP5, CINP, CIP2A, CIPC, CIRBP,
CIRBP-AS1, CIRSR, CISD1, CISD2, CISD3, CISH, CIT, CITED2, CITED4, CIZ1, CKAP2, CKAP2L, CKAP4, CKAP5, CKB, CKLF, CKLF-CMTM1, CKS1B, CKS2, CLASP1, CLASP2, CLASRP, CLBA1, CLCA1, CLCA3P,
CLCA4, CLCC1, CLCF1, CLCN2, CLCN3, CLCN4, CLCN6, CLCN7, CLDN12, CLDN4, CLDN9, CLDND1, CLDND2, CLEC10A, CLEC11A, CLEC12A, CLEC16A, CLEC2D, CLEC4E, CLEC9A, CLHC1, CLIC1, CLIC3, CLIC4, CLIC5,
CLIC6, CLINT1, CLIP1, CLIP2, CLK1, CLK2, CLK3, CLK4, CLN3, CLN5, CLN6, CLN8, CLNS1A, CLOCK, CLP1, CLPB, CLPP, CLPTM1, CLPTM1L, CLPX, CLSPN, CLSTN1, CLTA, CLTB, CLTC,
CLTCL1, CLU, CLUH, CMAS, CMBL, CMC1, CMC2, CMC4, CMIP, CMPK1, CMPK2, CMSS1, CMTM3, CMTM6, CMTM7, CMTM8, CMTR1, CMTR2, CNBD2, CNBP, CNDP2, CNEP1R1, CNGB3, CNIH4, CNKSR3,
CNN2, CNN3, CNNM2, CNNM3, CNNM4, CNOT1, CNOT10, CNOT11, CNOT12, CNOT2, CNOT3, CNOT4, CNOT6, CNOT6L, CNOT7, CNOT8, CNOT9, CNP, CNPPD1, CNPY1, CNPY2, CNPY3, CNPY4, CNR2, CNST,
CNTD1, CNTLN, CNTN2, CNTNAP1, CNTROB, COA1, COA3, COA4, COA5, COA6, COA7, COA8, COASY, COBLL1, COCH, COG1, COG2, COG3, COG4, COG5, COG7, COG8, COIL, COL16A1, COL1A1,
COL4A5, COL4A6, COL6A4P1, COL7A1, COLEC11, COLGALT1, COLGALT2, COMMD1, COMMD10, COMMD2, COMMD3, COMMD3-BMI1, COMMD4, COMMD5, COMMD6, COMMD7, COMMD9, COMT, COMTD1, COP1, COPA, COPB1, COPB2, COPE, COPG1,
COPG2, COPRS, COPS2, COPS3, COPS4, COPS5, COPS6, COPS7A, COPS7B, COPS8, COPS9, COPZ1, COQ10A, COQ10B, COQ2, COQ3, COQ4, COQ5, COQ6, COQ7, COQ8A, COQ8B, COQ9, CORO1A, CORO1B,
CORO1C, CORO2A, CORO6, CORO7, CORO7-PAM16, COTL1, COX10, COX11, COX14, COX15, COX16, COX17, COX18, COX19, COX20, COX4I1, COX5A, COX5B, COX6A1, COX6A2, COX6B1, COX6C, COX7A1, COX7A2, COX7A2L,
COX7B, COX7C, COX8A, COXFA4, COXFA4L2, CPA3, CPAP, CPD, CPEB1, CPEB2, CPEB3, CPEB4, CPED1, CPLANE2, CPLX1, CPLX2, CPNE1, CPNE7, CPNE8, CPNE9, CPOX, CPPED1, CPQ, CPS1, CPSF1,
CPSF2, CPSF3, CPSF4, CPSF6, CPSF7, CPT1A, CPT2, CPTP, CR1L, CR2, CRACR2A, CRACR2B, CRADD, CRAMP1, CRAT, CRBN, CRCP, CREB1, CREB3, CREB3L2, CREB3L4, CREB5, CREBBP, CREBL2, CREBRF,
CREBZF, CREG1, CRELD1, CRELD2, CREM, CRIM1, CRIP1, CRIP2, CRIPT, CRISP1, CRK, CRKL, CRLF2, CRLF3, CRLS1, CRNDE, CRPPA, CRTAP, CRTC2, CRTC3, CRY1, CRY2, CRYBA2, CRYL1, CRYM,
CRYZ, CRYZL1, CS, CSAD, CSAG1, CSDE1, CSE1L, CSF1, CSF2RB, CSF2RBP1, CSF3, CSGALNACT1, CSGALNACT2, CSK, CSKMT, CSN3, CSNK1A1, CSNK1D, CSNK1G1, CSNK1G2, CSNK1G3, CSNK2A1, CSNK2A2, CSPG5, CSPP1,
CSRNP1, CSRNP2, CSRP1, CSRP2, CST3, CST7, CSTA, CSTB, CSTF1, CSTF2, CSTF2T, CSTF3, CSTPP1, CT55, CT62, CTBP1, CTBP1-DT, CTBP2, CTBS, CTC1, CTCF, CTCFL, CTDNEP1, CTDP1, CTDSP1,
CTDSP2, CTDSPL2, CTF1, CTH, CTIF, CTLA4, CTNNA1, CTNNAL1, CTNNB1, CTNNBIP1, CTNNBL1, CTNND1, CTNS, CTPS1, CTPS2, CTR9, CTSA, CTSB, CTSC, CTSD, CTSE, CTSH, CTSL, CTSO, CTSS,
CTSZ, CTTN, CTU1, CTU2, CTXN1, CTXN3, CUEDC1, CUEDC2, CUL1, CUL2, CUL3, CUL4A, CUL5, CUL7, CUL9, CUTA, CUTC, CUX1, CWC15, CWC22, CWC25, CWC27, CWF19L1, CWF19L2, CWH43,
CXCL10, CXCL16, CXCL2, CXCL5, CXCR3, CXCR4, CXCR5, CXorf38, CXorf58, CXXC1, CXXC5, CYB561, CYB561A3, CYB561D1, CYB561D2, CYB5B, CYB5D1, CYB5D2, CYB5R1, CYB5R3, CYB5R4, CYB5R5, CYBA, CYBB, CYBC1,
CYBRD1, CYC1, CYCS, CYFIP1, CYFIP2, CYLD, CYP17A1, CYP1B1, CYP20A1, CYP24A1, CYP2R1, CYP2S1, CYP39A1, CYP46A1, CYP4B1, CYP4F2, CYP4F3, CYP4V2, CYP4X1, CYP51A1, CYREN, CYRIA, CYRIB, CYSLTR1, CYSRT1,
CYSTM1, CYTH1, CYTH2, CYTH3, CYTH4, CYTIP, CZIB, D2HGDH, DAAM1, DAB2, DACT3, DAD1, DAGLA, DAGLB, DALRD3, DANCR, DAP, DAP3, DAPK2, DAPK3, DAPP1, DARS1, DARS2, DAXX, DAZAP1,
DAZAP2, DBF4, DBF4B, DBI, DBIL5P, DBN1, DBNDD1, DBNDD2, DBNL, DBP, DBR1, DBT, DBX2, DCAF10, DCAF11, DCAF12, DCAF13, DCAF15, DCAF16, DCAF17, DCAF4, DCAF5, DCAF6, DCAF7, DCAF8,
DCAKD, DCBLD1, DCBLD2, DCDC1, DCK, DCLRE1A, DCLRE1B, DCLRE1C, DCP1A, DCP1B, DCP2, DCPH1, DCPS, DCTD, DCTN1, DCTN2, DCTN4, DCTN5, DCTN6, DCTPP1, DCUN1D1, DCUN1D2, DCUN1D3, DCUN1D4, DCUN1D5,
DCXR, DDA1, DDAH1, DDAH2, DDB1, DDB2, DDHD1, DDHD2, DDI2, DDIAS, DDIT3, DDIT4, DDIT4L, DDN, DDOST, DDR1, DDRGK1, DDX1, DDX10, DDX11, DDX11L2, DDX18, DDX19A, DDX19B, DDX20,
DDX21, DDX23, DDX24, DDX25, DDX27, DDX28, DDX31, DDX39A, DDX39B, DDX3X, DDX3Y, DDX41, DDX42, DDX46, DDX47, DDX49, DDX5, DDX50, DDX51, DDX54, DDX55, DDX56, DDX59, DDX6, DDX60,
DEAF1, DECR1, DECR2, DEDD, DEDD2, DEF6, DEF8, DEGS1, DEK, DELE1, DENND10, DENND10P1, DENND1A, DENND1B, DENND1C, DENND2B, DENND2D, DENND3, DENND4A, DENND4B, DENND5A, DENND5B, DENND6A, DENND6B, DENR,
DEPDC1, DEPDC1B, DEPDC4, DEPDC5, DEPDC7, DEPTOR, DERL1, DERL2, DERL3, DESI1, DESI2, DET1, DEXI, DFFA, DFFB, DGAT1, DGAT2, DGCR2, DGCR5, DGCR6, DGCR6L, DGCR8, DGKA, DGKD, DGKE,
DGKG, DGKH, DGKI, DGKQ, DGKZ, DGUOK, DHCR24, DHCR7, DHDDS, DHFR, DHFR2, DHODH, DHPS, DHRS1, DHRS11, DHRS12, DHRS13, DHRS3, DHRS4, DHRS4-AS1, DHRS4L1, DHRS7, DHRS7B, DHRS9, DHTKD1,
DHX15, DHX16, DHX29, DHX30, DHX32, DHX33, DHX34, DHX35, DHX36, DHX37, DHX38, DHX40, DHX57, DHX8, DHX9, DIABLO, DIAPH1, DIAPH3, DICER1, DICER1-AS1, DIDO1, DIMT1, DIO1, DIP2A, DIP2B,
DIPK1A, DIPK2A, DIS3, DIS3L, DIS3L2, DISP2, DIXDC1, DKC1, DKFZP434A062, DKK1, DKK3, DKKL1, DLAT, DLD, DLEC1, DLEU2, DLG1, DLG2, DLG4, DLG5, DLGAP5, DLK2, DLL1, DLL3, DLL4,
DLST, DLX1, DLX2, DMAC1, DMAC2, DMAC2L, DMAP1, DMC1, DMP1, DMPK, DMRT1, DMTF1, DMWD, DMXL1, DMXL2, DNA2, DNAAF1, DNAAF11, DNAAF19, DNAAF2, DNAAF3, DNAAF4, DNAAF4-CCPG1, DNAAF5, DNAAF8,
DNAAF9, DNAH1, DNAH14, DNAH3, DNAH7, DNAI1, DNAI7, DNAJA1, DNAJA2, DNAJA3, DNAJA4, DNAJB1, DNAJB11, DNAJB12, DNAJB13, DNAJB14, DNAJB2, DNAJB4, DNAJB5, DNAJB6, DNAJB9, DNAJC1, DNAJC10, DNAJC11, DNAJC12,
DNAJC13, DNAJC14, DNAJC16, DNAJC17, DNAJC18, DNAJC19, DNAJC2, DNAJC21, DNAJC22, DNAJC24, DNAJC25, DNAJC25-GNG10, DNAJC27, DNAJC27-AS1, DNAJC28, DNAJC3, DNAJC30, DNAJC4, DNAJC5, DNAJC5B, DNAJC7, DNAJC8, DNAJC9, DNAJC9-AS1, DNAL1,
DNASE1L1, DNASE1L3, DNASE2, DND1, DNLZ, DNM1, DNM1L, DNM2, DNM3, DNMBP, DNMT1, DNMT3A, DNMT3B, DNPEP, DNPH1, DNTTIP1, DNTTIP2, DOCK10, DOCK11, DOCK2, DOCK4, DOCK5, DOCK6, DOCK7, DOCK8,
DOCK9, DOHH, DOK1, DOK2, DOK3, DOK4, DOLK, DOLPP1, DONSON, DOP1A, DOT1L, DPAGT1, DPCD, DPF1, DPF2, DPH1, DPH2, DPH3, DPH5, DPH6, DPH7, DPM1, DPM2, DPM3, DPP3,
DPP7, DPP8, DPP9, DPY19L1, DPY19L2P2, DPY19L2P3, DPY19L3, DPY19L4, DPY30, DPYSL2, DPYSL5, DQX1, DR1, DRAM1, DRAM2, DRAP1, DRC10, DRC11, DRC2, DRC3, DRC4, DRC5, DRC7, DRC8, DRC9,
DRG1, DRG2, DROSHA, DSC2, DSCC1, DSE, DSG2, DSN1, DSTN, DSTYK, DTD1, DTHD1, DTL, DTNBP1, DTWD1, DTWD2, DTX2, DTX3L, DTYMK, DUS1L, DUS2, DUS3L, DUS4L, DUSP1, DUSP10,
DUSP11, DUSP12, DUSP14, DUSP16, DUSP18, DUSP19, DUSP2, DUSP22, DUSP23, DUSP28, DUSP3, DUSP4, DUSP5, DUSP6, DUSP7, DUSP8, DUT, DVL1, DVL2, DVL3, DXO, DYM, DYNC1H1, DYNC1I2, DYNC1LI1

Set: ETS1
v-ets avian erythroblastosis virus E26 oncogene homolog 1. This gene encodes a member of the ETS family of transcription factors, which are defined by the presence of a conserved ETS DNA-binding domain that recognizes the core consensus DNA sequence GGAA/T in target genes. These proteins function either as transcriptional activators or repressors of numerous genes, and are involved in stem cell development, cell senescence and death, and tumorigenesis. Alternatively spliced transcript variants encoding different isoforms have been described for this gene.[provided by RefSeq, Jul 2011] (NCBI Entrez Gene Database, 2113)
Link: http://www.ncbi.nlm.nih.gov/gene/2113
